# Aplasia/Hypoplasia of metatarsal bones

Organism: Homo sapiens
Source: Human Phenotype Ontology gene annotations

Absence or underdevelopment of the metatarsal bones.

Genes with this phenotype in their diseases (3):
- GDF5 (growth differentiation factor 5): acromesomelic dysplasia 2A (OMIM:200700)
- TP63 (tumor protein p63): split hand-foot malformation 4 (OMIM:605289)
- WNT7A (Wnt family member 7A): phocomelia, Schinzel type (OMIM:276820, frequent); Fuhrmann syndrome (OMIM:228930, frequent)

Further genes annotated to more specific terms (66):
- IFT140 (intraflagellar transport 140)
- LMBR1 (limb development membrane protein 1)
- PTHLH (parathyroid hormone like hormone)
- FIG4 (FIG4 phosphoinositide 5-phosphatase)
- B3GLCT (beta 3-glucosyltransferase)
- HINT1 (histidine triad nucleotide binding protein 1)
- PORCN (porcupine O-acyltransferase)
- HOXA13 (homeobox A13)
- RSPRY1 (ring finger and SPRY domain containing 1)
- FLNB (filamin B)
- GNAS (GNAS complex locus)
- PIK3CD (phosphatidylinositol-4,5-bisphosphate 3-kinase catalytic subunit delta)
- TWIST1 (twist family bHLH transcription factor 1)
- TOP2B (DNA topoisomerase II beta)
- CDC42BPB (CDC42 binding protein kinase beta)
- FBN1 (fibrillin 1)
- ARID2 (AT-rich interaction domain 2)
- RBPJ (recombination signal binding protein for immunoglobulin kappa J region)
- CANT1 (calcium activated nucleotidase 1)
- SALL1 (spalt like transcription factor 1)
- PRKG2 (protein kinase cGMP-dependent 2)
- PDE4D (phosphodiesterase 4D)
- ERI1 (exoribonuclease 1)
- ALDH3A2 (aldehyde dehydrogenase 3 family member A2)
- CHSY1 (chondroitin sulfate synthase 1)
- EP300 (EP300 lysine acetyltransferase)
- HDAC4 (histone deacetylase 4)
- FGFR2 (fibroblast growth factor receptor 2)
- SMARCA2 (SWI/SNF related BAF chromatin remodeling complex subunit ATPase 2)
- IQCE (IQ motif containing E)
- NPR2 (natriuretic peptide receptor 2)
- KNSTRN (kinetochore localized astrin (SPAG5) binding protein)
- EBF3 (EBF transcription factor 3)
- COL2A1 (collagen type II alpha 1 chain)
- KCNJ2 (potassium inwardly rectifying channel subfamily J member 2)
- DYM (dymeclin)
- ITPR1 (inositol 1,4,5-trisphosphate receptor type 1)
- PRKAR1A (protein kinase cAMP-dependent type I regulatory subunit alpha)
- SIL1 (SIL1 nucleotide exchange factor)
- TRPS1 (transcriptional repressor GATA binding 1)
- HOXD13 (homeobox D13)
- ZNF407 (zinc finger protein 407)
- VPS13B (vacuolar protein sorting 13 homolog B)
- COG4 (component of oligomeric golgi complex 4)
- RIPK4 (receptor interacting serine/threonine kinase 4)
- VPS35L (VPS35 endosomal protein sorting factor like)
- DCHS1 (dachsous cadherin-related 1)
- EZH2 (enhancer of zeste 2 polycomb repressive complex 2 subunit)
- POC1A (POC1 centriolar protein A)
- LZTFL1 (leucine zipper transcription factor like 1)
- PHYH (phytanoyl-CoA 2-hydroxylase)
- RAB33B (RAB33B, member RAS oncogene family)
- MAP3K7 (mitogen-activated protein kinase kinase kinase 7)
- SLC26A2 (solute carrier family 26 member 2)
- TRPV4 (transient receptor potential cation channel subfamily V member 4)
- FAT4 (FAT atypical cadherin 4)
- PIGS (phosphatidylinositol glycan anchor biosynthesis class S)
- BMPR1B (bone morphogenetic protein receptor type 1B)
- SRY (sex determining region Y)
- PEX7 (peroxisomal biogenesis factor 7)
- HEPHL1 (hephaestin like 1)
- FLNA (filamin A)
- IFT52 (intraflagellar transport 52)
- PRMT7 (protein arginine methyltransferase 7)
- TCF4 (transcription factor 4)
- FGFR1 (fibroblast growth factor receptor 1)

Identifier: HP:0001964
Synonyms: Absent or hypoplastic metatarsal; Absent/hypoplastic metacarpals; Absent/hypoplastic metatarsals; Absent/small long bone of foot; Absent/underdeveloped long bone of foot; Aplastic/hypoplastic metatarsals
Parent terms: is a Abnormal metatarsal morphology; is a Aplasia/Hypoplasia involving bones of the feet
Child terms with annotated genes: Short metatarsal (65); Absent metatarsal bone (4)
